Relations of Homo sapiens TXNDC9 in curated interaction databases, through Pathway Commons

TXNDC9 interacts with ABRAXAS2 (BioGRID) [PMID 22863883]; ACTR1A (BioGRID) [PMID 34079125]; ARFIP1 (BioGRID) [PMID 26344197]; ARL1 (BioGRID) [PMID 35844135]; ARL4D (BioGRID) [PMID 35844135]; ARL5A (BioGRID) [PMID 35844135]; B9D1 (IntAct/BioGRID) [PMID 26638075]; BAG1 (BioGRID) [PMID 26344197]; C1orf94 (IntAct/BioGRID) [PMID 25416956]; C3orf62 (IntAct/BioGRID) [PMID 25416956]; C8orf82 (BioGRID) [PMID 32877691]; CCDC172 (IntAct/BioGRID) [PMID 25416956]; CCDC43 (BioGRID) [PMID 33961781]; CCT2 (IntAct/BioGRID) [PMID 28514442, 33961781, 35271311]; CCT3 (IntAct/BioGRID) [PMID 26186194, 28514442, 33961781]; CCT4 (BioGRID) [PMID 26186194]; CCT5 (IntAct/BioGRID) [PMID 28514442, 33961781]; CCT6A (IntAct/BioGRID) [PMID 28514442, 35271311]; CCT6B (BioGRID) [PMID 26186194, 26344197, 33961781]; CCT7 (IntAct/BioGRID) [PMID 26186194, 28514442, 33961781]; CDH1 (BioGRID) [PMID 25468996]; CEP126 (IntAct/BioGRID/HPRD) [PMID 16169070]; CEP170 (IntAct/BioGRID) [PMID 26638075]; CEP76 (IntAct/BioGRID) [PMID 25416956]; CHD3 (IntAct/BioGRID/HPRD) [PMID 16169070].
TXNDC9 interacts with CHIC1 (BioGRID) [PMID 33961781]; CLRN3 (BioGRID) [PMID 33961781]; COG4 (IntAct/BioGRID) [PMID 32296183]; COX14 (IntAct/BioGRID) [PMID 29568061]; CPSF6 (BioGRID) [PMID 26344197]; DCAF15 (BioGRID) [PMID 31452512]; DCAF4 (BioGRID) [PMID 37689310]; DCAF7 (BioGRID) [PMID 37689310]; DUSP10 (BioGRID) [PMID 28675297]; DYDC1 (IntAct/BioGRID) [PMID 25416956]; EGLN3 (BioGRID) [PMID 26972000]; ELP1 (IntAct/BioGRID/HPRD) [PMID 16169070]; ENG (IntAct/BioGRID) [PMID 31540324]; EXOSC8 (IntAct/BioGRID) [PMID 25416956, 32296183]; FBXW4 (IntAct/BioGRID) [PMID 26186194, 28514442, 33961781]; FBXW5 (BioGRID) [PMID 33961781]; FBXW9 (BioGRID) [PMID 33961781]; FEZ1 (IntAct/BioGRID/HPRD) [PMID 16169070]; GIT1 (IntAct/BioGRID/HPRD) [PMID 16169070]; GNB2 (IntAct/BioGRID) [PMID 28514442, 37689310]; HNF4A (BIND) [PMID 14988562]; HUWE1 (BioGRID) [PMID 22863883, 25147182]; IMMT (IntAct/BioGRID/HPRD) [PMID 16169070]; KBTBD4 (BioGRID) [PMID 33417871]; KLF11 (IntAct/BioGRID) [PMID 25416956].
TXNDC9 interacts with KLHDC8A (IntAct/BioGRID) [PMID 28514442, 33961781]; LSM2 (BioGRID) [PMID 35831314]; LZTS1 (IntAct/BioGRID) [PMID 32296183]; MAGEA6 (IntAct/BioGRID) [PMID 21516116, 25416956]; MAGEA9 (BioGRID) [PMID 33961781]; MAGEA9B (BioGRID) [PMID 33961781]; MED22 (IntAct/BioGRID) [PMID 32296183]; MED4 (IntAct/BioGRID) [PMID 25281560]; MPPED1 (IntAct/BioGRID) [PMID 26186194, 28514442, 33961781]; MRPL12 (IntAct/BioGRID) [PMID 32296183]; MYC (BioGRID) [PMID 29467282]; MYOG (IntAct/BioGRID) [PMID 25416956, 31515488]; NAA40 (BioGRID) [PMID 33916271]; NR2C2 (BioGRID) [PMID 30463901]; NUDT21 (BioGRID) [PMID 26344197]; NUP214 (BioGRID) [PMID 26344197]; ODAPH (BioGRID) [PMID 33961781]; PBX4 (IntAct/BioGRID) [PMID 32296183]; PCF11 (BioGRID) [PMID 22939629, 26344197]; PDCL3 (BioGRID) [PMID 33961781]; PEX7 (BioGRID) [PMID 26186194, 33961781]; PGAM4 (BioGRID) [PMID 33961781]; PIAS4 (BioGRID) [PMID 33961781]; PICK1 (IntAct/BioGRID) [PMID 32296183]; PLEKHA4 (BioGRID) [PMID 31091453].
TXNDC9 interacts with PNMA1 (IntAct/BioGRID) [PMID 25416956]; PNPLA1 (IntAct/BioGRID) [PMID 26186194, 28514442]; POC1A (IntAct/BioGRID) [PMID 26186194, 26638075]; PPIP5K1 (BioGRID) [PMID 22939629]; PRDX2 (BioGRID) [PMID 33961781]; PTN (IntAct/BioGRID/HPRD) [PMID 16169070]; RASL10B (BioGRID) [PMID 33961781]; RRP9 (BioGRID) [PMID 22939629, 35831314]; SAE1 (BioGRID) [PMID 35831314]; SAMM50 (BioGRID) [PMID 32877691]; SCNM1 (BioGRID) [PMID 33961781]; SETDB1 (IntAct/BioGRID/HPRD) [PMID 16169070]; SLC25A48 (BioGRID) [PMID 33961781]; SMYD2 (IntAct/BioGRID) [PMID 28514442]; SPAG9 (BioGRID) [PMID 22863883]; STIL (IntAct/BioGRID) [PMID 26638075]; TCEAL3 (BioGRID) [PMID 35831314]; TCP1 (IntAct/BioGRID) [PMID 28514442]; TEX9 (IntAct/BioGRID) [PMID 32296183]; TMEM132E-DT (IntAct/BioGRID) [PMID 26186194, 28514442, 33961781]; TRIM23 (BioGRID) [PMID 35844135]; TRIM27 (IntAct/BioGRID) [PMID 25416956]; TRIM67 (BioGRID) [PMID 36215168]; TUBA1A (IntAct/BioGRID) [PMID 27291054, 28514442, 29568061, 33961781, 34079125]; TUBA1B (IntAct/BioGRID) [PMID 28514442, 33961781, 35271311].
TXNDC9 interacts with TUBA1C (IntAct/BioGRID) [PMID 26496610, 28514442, 33961781]; TUBA3C (IntAct/BioGRID) [PMID 26186194, 28514442, 33961781]; TUBA3D (IntAct) [PMID 28514442]; TUBA4A (IntAct/BioGRID) [PMID 28514442, 33961781, 34079125]; TUBAL3 (IntAct/BioGRID) [PMID 26186194, 28514442, 33961781]; TUBB (BioGRID) [PMID 34079125]; TUBB2A (BioGRID) [PMID 26186194]; TUBB3 (IntAct) [PMID 27291054]; TUBB4B (BioGRID) [PMID 35271311]; TUBG1 (IntAct/BioGRID) [PMID 29568061]; TUBG2 (IntAct/BioGRID) [PMID 28514442]; UBE2M (BioGRID) [PMID 28581483]; UBR7 (BioGRID) [PMID 22939629]; VPS53 (BioGRID) [PMID 22939629]; WASF1 (BioGRID) [PMID 22939629]; WDHD1 (BioGRID) [PMID 22863883]; WDR86 (IntAct/BioGRID) [PMID 28514442, 33961781]; YWHAQ (BioGRID) [PMID 26344197]; ZCCHC10 (BioGRID) [PMID 33961781]; ZCCHC8 (BioGRID) [PMID 22939629]; ZNF655 (IntAct/BioGRID) [PMID 32296183]; ZPR1 (BioGRID) [PMID 22939629]; ZRANB1 (BioGRID) [PMID 35944360].